result
Homo sapiens, Harmonizome dataset GeneRIF Biological Term Annotations

Set type: biological term
Association: gene-biological term associations from literature-supported statements describing functions of genes
Measurement: association by literature curation

Genes (1307):
CEACAM5, HBB, TNFSF13B, PTPN22, BACE1, KDM1A, HGF, TSEN54, VDR, OPTN, BMP2, SSX2, MIR200C, ERAP1, PLAUR, PRDX1, SFRP1, IKBKG, ITGB4, CP, MFRP, NF2, ROCK1, SLC2A1, F11R,
AVPR2, CCN2, NRG3, ERBB2, TBK1, CLN6, MST1, IL32, KLF5, P2RX3, INPPL1, NAMPT, PTGES, CD247, MKI67, LPAR6, DIABLO, PRKCD, CARM1, DRC1, SH3GLB1, ADM, HADHB, DNMT1, VPS33B,
IL18RAP, ACE, ACAD9, PPARA, TFE3, SLC7A5, DSP, MIR212, CDK2, ATP6V1H, ELAVL1, FLCN, CAPN6, ECHS1, CCN4, BDKRB1, IL15, SHMT2, SLC20A2, EHF, IL17A, GJA1, MAU2, KCNH2, CENPE,
SRD5A2, SLC14A2, RANBP2, KCNQ1, GAS6, NBN, POC1B, CCR5, GRK5, PDGFRA, GDF7, LDLR, C1QA, ELN, APEX1, TP63, FUS, SMAD4, KCNA5, MBNL2, MTOR, STRN3, NDUFA13, SLC24A2, ATP7B,
F8A1, MALT1, CLDN2, TBL1X, IL18, MTHFR, HLA-DRB1, BEST1, TRIM5, CDH3, GSK3B, PLIN1, CAMP, YBX1, KLRK1, MIR149, CPT1A, F2R, LGALS3, NRAS, CYP3A5, POLD3, PKD2, CBS, TGFB1,
MATN3, PTGER4, CCDC6, PSEN1, CA5A, BRCA2, GJB2, GLB1, APLN, ALDH2, NFKB1, SLC12A7, HSD17B1, PAX6, CABLES1, SPHK1, FSHR, MUTYH, SPP1, IL13, UBE2S, GSTT1, GYPA, ICAM1, FN1,
NFE2L2, EFNA2, GRK3, RBP4, LIG4, H19, ATXN7, PRL, PRLR, GCK, VHL, MLYCD, CHGA, INPP5D, NR5A1, MPL, TUBB2B, TRPS1, ARX, ABL1, CUX1, SCAND1, ADRB3, EPS15, SLC1A3,
GIGYF2, ANKRD1, MIR218-1, CHUK, GALNT3, GRK6, RHOA, FOXP2, ASXL1, IL9, ARG1, NKX3-1, FKRP, CLRN1, INHA, MED23, ITGA2B, ITGAX, ALG2, IL1B, PSMD8, PSEN2, DYM, PSMD4, IGH,
MAP2K1, SELENOP, FOXM1, PLTP, NEFL, HSD11B1, TP73, CALM1, CFH, IGFBP2, LHCGR, FCGR2A, IFNG, DRD2, ADRB2, TP53, GJB1, PAX4, MIR371A, DEFB104B, APOA1, MECP2, ABCB4, FLG, TRNT1,
ADSL, PDCD1, APOBEC3C, CYP2C9, VPS53, CNTNAP5, NF1, CTSK, G6PD, TCF4, DAPK2, ITGA6, RNLS, HSD11B2, FOXO3, ZEB1, MCOLN1, MIR1827, MGMT, KISS1, MYH9, CNDP1, SCRIB, ITGA1, PRKCQ,
COL3A1, PHOX2B, TBX3, ATM, GATA4, CRBN, ST2, MTM1, CAV1, TYMS, EGR1, CYP1B1, DEFB103B, IRF7, PCLO, MMAB, LPIN2, PGR, PLA2G2A, PPARG, THBD, MC3R, SHH, MIR135B, KMT2A,
APOC1, ARMS2, FTO, SOST, NODAL, PTPN1, ID2, AARS1, VIPR1, GSTP1, SELP, NOTCH1, LCA5, BGLAP, REXO4, GHR, CCR3, GRP, FSTL3, MYBPC3, MTR, F5, CD47, PER3, CD274,
CCR2, RBM8A, PRKAR1A, CREB1, CD55, PTAFR, VCP, MTMR12, MMP3, TFRC, GRHL2, MPZ, CMIP, C5, RNASEL, PML, FOS, HNRNPD, CKS1B, CD28, CCL20, BSG, PYGM, F2, KIF11,
TCP10L, GATA1, CHRNB2, HSP90AA1, AKT1, SLC9A3, IL6, MIF, POLR1B, PDCL, MAP3K14, NR4A2, AOC3, PRKCG, IKBKB, NOTCH3, ELANE, FAS, S100A8, GJC3, PITX3, E2F4, TRIP11, SCN1A, SLITRK1,
GNB3, SLC35D1, PFDN5, PRKD2, AUTS2, STBMS1, ITGB1, CXADR, FOXG1, PLK2, UGT2B4, GH1, CTSL, IL33, CLDN16, ABCA1, FRG2, F11, CASP3, SLC29A3, LPA, FECH, CYP2B6, CLCN5, MLH3,
CSPP1, SLC34A3, KALRN, APP, GRN, GNA15, DOK1, WRN, PAK3, SCN5A, GRIN2A, AHR, HRAS, ANOS1, CD44, IDH2, RB1, MAPK3, HTRA2, REST, ARHGEF11, CLN3, SET, SERPINE2, MYCN,
PALM2AKAP2, KIF18A, BRCA1, FASLG, TUSC3, HEY2, SEMA3D, GPX1, PROM1, CCR8, JAK2, KLK2, HNRNPF, KCNE3, ZFP57, ABI3, CRH, TRPV6, IFRD1, NFATC2, ETM2, NFKBIA, CYP4F2, AKT2, IDS,
HFE, HBEGF, PTPRR, DCTN1, SLC6A4, MC1R, ABCG2, GCH1, CPT2, SIRT3, ALX4, SQSTM1, CASK, CRB2, CEACAM1, PRKAB1, HP, SIN3A, NIPBL, TGFBR2, CBFB, NPY, LAT, HSF1, LORICRIN,
PLP1, DEL7Q11.23, MMP9, DPP4, FN3K, TNF, KDR, MTNR1A, ACVR2A, CYP19A1, KLK3, EBAG9, RUNX1T1, BIN1, ENOX2, TSHR, LCN2, FLNA, PLK4, LEPR, VRK1, RET, JAK3, NLRP3, HSPA1B,
AURKA, BBC3, KIF4A, CYP1A1, DOK7, GDF5, PI4K2A, CAVIN1, IGF1R, VEGFA, TNKS2, TBP, COQ7, RAD51, MIR146A, COL2A1, NUCB2, TCP1, SLC52A3, AGTR1, KCNJ8, GNA12, PON1, AIRE, TPO,
TF, WIF1, UGT2B7, CXCL10, SDHD, TPP1, PAEP, TBCB, TNPO3, ALDH1A1, MT-ND4, MSH3, RASL11A, MC2R, NPTX2, PRUNE2, TTF1, DMD, CXCL8, ITGB3, DGKH, DDX3Y, TFAP2A, CCDC40, ITGA4,
GHRL, HBG1, MDH2, ALOX12, BEST2, SLC47A1, MUC5AC, TG, CD63, RUNX1, GATA3, ITGA2, PLCZ1, MIR132, APOC3, TNFRSF13C, NPHS2, FGGY, BDNF, AMH, SLC6A2, EYA1, KDM2A, COL4A2, LIPC,
COL8A2, PLA2G6, KRT5, NUP98, STAT6, HNF1B, CD276, GAPDH, CSF2RA, PTEN, GBE1, DDR2, HOXA10, TLR4, LCAT, COMT, AGER, TSHB, SLC2A4, PARP1, MUSK, TGM1, ZSCAN21, ACTN4, BCHE,
F2RL3, DEFB4A, FMR1, VPS35, CHL1, SLC52A2, GSS, CNIH1, LTB4R2, GSTM1, CDC6, ENG, RAB2A, RYR1, SLC19A2, IL37, PEX7, RBBP6, HOPX, CASP8, KDM4A, TNNI2, LGALS7, BCL2, REN,
SDCBP, SLC12A1, POLG, MC4R, IRF5, HPX, SRA1, FBXW7, P2RX7, ANXA1, ABCC8, LIPA, ERBB4, CACNA1F, DPF2, RCOR1, CHAT, ZMPSTE24, COL1A1, TREM2, CALML5, GNE, WWOX, BCL2L11, RPE65,
GALE, EN1, SMAD3, MTRR, NGFR, TTR, IL12B, SFTPC, B3GLCT, YAP1, SP1, IGF2, LDHA, ATF3, MPO, SH2D1A, AP3B1, ALCAM, CSPG4, FRMD7, SERPINE1, DLG1, BNIP2, NOS1, SLC5A5,
HLA-B, KCNJ5, FGFR1, CKAP4, NAT2, RASA2, GP9, PITX2, IL7R, PAFAH1B1, SLC26A4, ADRB1, IHH, FZD6, MPEG1, HOXA11, HOXD13, ABCC6, TYR, PLXNA2, PLEC, GLRX, CTLA4, LYN, KRAS,
BCR, AR, ILK, SPTLC1, OPRM1, WT1, TYRP1, MAPT, HTR1A, EMD, APOBEC3G, NPM1, SLC6A6, BCKDHA, SNAP25, BDKRB2, TAC3, FGF1, NR1H2, COPS6, ULK1, NLN, PRKCZ, LNPEP, RPS6KA1,
F8, CLDN4, KLKB1, ALPL, MAP3K1, BPI, SOD3, ROR2, RASSF1, RAB3GAP2, POMT1, FASN, IAPP, SFTPA1, KLK10, CAV3, KNG1, GAB1, GLI1, SHANK3, AKR1C2, EIF2AK2, XRCC1, DTNBP1, THEM4,
UCHL1, VPS52, PROC, FANCA, FIP1L1, PRDX4, PRKCA, GLE1, NEWENTRY, CHIT1, SLC12A4, TLR5, C1QB, KCNH3, SOD1, ADAMTS4, MYL2, DSPP, CGA, SEMA3A, IL12A, KCNJ11, ELOVL4, C8A, MTNR1B,
NR1H3, VWF, CCL3L1, VLDLR, FBL, CCR6, UMODL1, FOXP3, CCNA2, GAS5, BAX, IRF6, FBLIM1, TPH1, MMP14, SIRT1, LNX1, POLR3G, CITED2, IDH1, PNPLA3, SLC29A1, TLR3, GLRA1, HCRT,
RUNX2, HAVCR2, PSCA, TET2, RAB28, ZNF143, PIWIL1, IDE, MTAP, FAP, CYP4V2, TGM2, JAK1, NR1I2, ADAM12, CDH5, FGFR3, HSPA5, UGT8, PTGS2, COL11A2, LIPH, ABCB1, CDKN2A, LMNA,
PECAM1, GC, IL10, TPX2, PLAU, GJC2, FOXC1, PIK3CB, GLP1R, MIR221, KRT14, CDKL5, IL23A, CYP2E1, TCF7L2, NR2C1, SLC18A3, EPCAM, NCKIPSD, DRD1, GRK2, LRAT, TNFRSF6B, ABCG8, TNFRSF13B,
PCNA, RAF1, TIMP2, CYP17A1, GP6, ERCC5, ADIPOQ, PRKDC, CHM, EPHX2, MIR21, MR1P1, CYP3A4, FERMT3, CAPN3, RGN, ABCA4, UXT, CD58, MTUS1, PAX9, COL1A2, PACRG, CD300LF, BRAF,
FTL, EPAS1, LEF1, TRA, ABCA3, IL6R, LHX3, CCND1, CD14, NR4A1, TERF1, SI, PRKCH, SCARB1, DAD1P1, ALDH7A1, HOXB4, INS, SUMO2, PLXNB1, CSTA, IGF1, KIR3DL2, OCRL, ITPR2,
LAG3, PTPN23, IGF2R, IRF3, LTBP1, CCNE1, UBE2Q1, BIRC5, IL2RA, CCL4L1, MEF2A, APOH, RHAG, KIF2C, FCGRT, APOA5, MAOA, EPS8, TWNK, MIR141, CLU, COL11A1, ENAM, HMOX1, CDC25A,
NR3C2, RNASEH2A, HBA2, CR2, SYNC, SEMA3E, WFDC1, FLT1, HTR2C, DICER1, RHO, PRKD1, PMP22, AICDA, ADAM10, AVP, SLC49A4, GLI3, SNCA, TBXA2R, IGHE, JUN, ICAM4, C3, PIK3CA,
NPR2, TOP2A, KRT12, CDKN1B, HLA-G, BCKDK, CCL11, HLA-A, DAO, ATR, RRS1, HSPA4, TRAPPC2, PRDX2, POR, MESD, CD24, FGF2, DMRT1, CHEK1, CHRNE, ATP2B3, ARHGAP4, DOCK4, FLT3,
ZIC3, CGB3, CPSF6, FRA16D, AKNA, LUC7L3, FOXO1, NCR1, NOG, FERMT1, PDYN, SUOX, KITLG, DRD3, SPG11, SUMO3, ENSA, KIF22, SLC6A5, CYP2D6, SERPINB5, MED22, CYBB, FSHB, RICTOR,
TARDBP, CBL, IL10RA, HNMT, USH2A, APC, ING1, CDK1, ST3GAL3, ABCA12, CCND2, CFTR, ANGPT1, MMP2, FABP12, PINK1, TNNI3, PYGL, HSPD1, TUBA1A, TRPV3, LMF1, HDAC1, SEMA3C, NR3C1,
AKR1B10, BCL9, GNAS, HTT, PTTG1, SOCS1, RP1, HMGB1, MAPK14, ALDH3A1, TLR7, TP53I3, ITGA3, HIF1A, MST1R, MYC, TNFSF10, CCL13, SLC19A1, WAS, MAPK1, GNAL, DEAF1, SLC26A5, HADHA,
MIR181A2, TRPV1, DEFB104A, MSH6, ACYP1, NDRG1, SOX9, F7, IGFBP3, PRDX3, PLK1, GRIN3B, TLR9, NRXN1, BMPR2, TIMP1, SLC6A3, MSH2, SRC, TPH2, CHEK2, CCR9, DAOA, ISL1, LEP,
ANXA5, MCTS1, USF1, MLH1, ST14, KCNA1, TYK2, MAX, UCP1, TBX5, ACVRL1, SLC22A5, SLCO1B3, RNASE3, GPD2, UBE3A, NCOA4, FHIT, SMARCB1, KCNE1, ZEB2, APOE, PTK6, EDA, MICA,
ST3GAL5, PDX1, CYP21A2, B2M, TGFB1I1, CREBBP, KIF17, TERT, FKBP4, PTGIR, PPP2CA, TSHZ1, SIAH2, PDGFRB, CDKN1C, CDH1, WNT3A, PDE4B, UCP2, ITGA5, TNFRSF11B, STAT1, HSF4, CXCR4, F3,
WNT7A, KIT, EP300, APOBEC3B, LONP1, NPPB, CLOCK, CLCN1, CYGB, E2F1, KAT5, PCK1, NOS2, PTPN11, ERCC1, TCF3, ITK, OSBP, KLK7, SSX1, PPARGC1A, GATA6, HTR2A, TREX1, CETP,
CCL2, RGS5, TRPV4, PRKACB, SALL4, GRHL3, PER1, SLC12A2, BAMBI, STX5, SNAI2, TTC3, FANCB, INSL3, ACP3, PTGS1, SOD2, CDX2, IFNB1, POLB, MIR155, CRYGD, ADAM8, SENP1, TNFRSF1A,
ARRB1, MYOC, CHST6, PTK2, ANXA2, DISC1, SLC19A3, NPC1, VIPAS39, NOS3, MEIS1, COL9A2, ISG15, CRYAA, TUBB3, SLC46A1, VKORC1, UMOD, EIF4G1, MMP13, COL4A1, NOD2, CASP9, MEF2B, GLRB,
BAG3, KCNMA1, NHEJ1, CASR, HPSE, GDF6, TWIST1, RMRP, ALB, CORO7, MMP7, EGFR, LCT, PHGDH, MIR22, ST6GALNAC2, ERCC2, PTHLH, LECT2, HSPG2, ADAMTS13, CLK1, OPRK1, PGF, PER2,
APOB, TYROBP, CD82, MDM2, PRNP, CA9, KRT9, PKP2, CYP11B2, CXXC1, SLC12A6, BLVRA, P2RY12, SERPINA5, AGT, FERMT2, CRP, MYO7A, PDGFD, PRKN, VPS54, SFRP2, WNT10A, PKD1, TCIRG1,
PPOX, CHRNA4, GALT, VCAM1, ANO5, RBL2, IRS2, MYH11, MAGT1, H3C11, KRT1, SS18, USP19, DEFB1, ESR2, NTRK1, IK, NPAS2, ATP1A1, CTNNB1, CXCL12, SELE, ABCB11, FKBP10, IFNA2,
RAG1, LPL, ALOX5AP, GCKR, ACKR1, TFPI, RETN, HLA-DQB1, PRODH, GNA11, GRIN1, MELTF, MIR219A1, PRSS3, HDAC6, STAT3, IL33R, SYNGAP1, HSPA1A, MMP15, ESR1, FST, PHF6, LRRK2, DMBT1,
THOP1, MMP1, HADH, DYRK1A, PRKCB, ACHE, CEL, CGN, MIR184, DNASE1, CD4, SIX3, PYCARD, KISS1R, SLC16A4, FBN1, CDKN1A, TSC1, IFNA1, CEP55, DROSHA, PRPS1, SORL1, P2RX1, CRHR1,
SALL1, CD27, HRH3, TBX21, HSPA8, ECT2, VEGFC
